Relations of Homo sapiens SCN4A in MSigDB transcription factor motif sets, through Pathway Commons

SCN4A has its expression controlled by REPIN1; TFAP4.